histidine transport
Homo sapiens, Gene Ontology annotations

The directed movement of histidine, 2-amino-3-(1H-imidazol-4-yl)propanoic acid, into, out of or within a cell, or between cells, by means of some agent such as a transporter or pore.

Identifier: GO:0015817
Parent terms: is a basic amino acid transport
Aspect: biological process
Evidence codes: IBA biological aspect of ancestor; IDA direct assay

Genes annotated directly (2):
- SLC15A4 (solute carrier family 15 member 4): involved in, IBA
- SLC38A3 (solute carrier family 38 member 3): involved in, IDA PMID:10823827; IBA
